Gene list: positive regulation of cellular biosynthetic process (GO:0031328)
Species: Danio rerio
Database: FishEnrichr library GO Biological Process 2018
Set type: genes annotated to a Gene Ontology biological process

Genes (26):
ctc1 apoa4a dbf4b ddah2 upf3a zgc:162608 recql4 dbf4 pth1r upf3b dna2 tyrp1a tyrp1b cirbpb apoa4b pym1 hsp90aa1 fxr2 cnep1r1 si:dkey-7f3 fmr1 fxr1 ctdnep1b arpp19a cirbpa
ctdnep1a
